# Tonsil-L1-Activated Naive B

Organism: Homo sapiens
Source: Enrichr library Azimuth 2023
Set type: marker genes of a cell type
Resource: https://azimuth.hubmapconsortium.org/

Genes (9):
CD83, DDX21, EGR3, FCER2, HSP90AB1, MYC, REL, SLAMF1, SYNGR2
